# Meso-epithelial cell

Organism: Homo sapiens
Source: miEAA, Published cell specific mature

microRNAs (2):
hsa-miR-27a-3p hsa-miR-6888-3p
